Organism: Homo sapiens
Source: Harmonizome

PMC2788159__F2: RHEB, TSC1, TSC2
  Current proposed mechanisms of amino acid sensing by mTORC1 Amino acids are imported into the cells via various amino acid transporters and activate mTORC1 either by amino acid metabolites or by undefined membrane/intracellular amino acid sensor(s) (Pathway Figure Optical Character Recognition, )
PMC1797633__F1: IFNGR1, IRF3, STAT1, STAT2, TLR3
  Strategies of the different HCV proteins to antagonize IFN therapy (Pathway Figure Optical Character Recognition, )
PMC2988350__F8: CCN2, HTT, MMUT
  Model of the cell survival pathway activated in mutant htt cells upon MT depolymerization (Pathway Figure Optical Character Recognition, )
PMC2641000__F4: LHX2, OTX2, PAX6, SIX3, SOX2, ZIC2
  Cell-Autonomous Requirement for Rx Function in the Mammalian Retina and Posterior Pituitary (Pathway Figure Optical Character Recognition, )
PMC3143377__F2: BAD, GSK3B, PTEN
  Molecular Targeted Approaches in Mantle Cell lymphoma. (Pathway Figure Optical Character Recognition, )
PMC2822975__F1: EGFR, MTOR, PTEN, TRADD, TSC2
  Asbestos has pleiotropic effects on cell signaling pathways (Pathway Figure Optical Character Recognition, )
PMC2995293__F2: BDNF, CRH, CRP, IL2, TNF, WAS
  Immune and central nervous systems interact and contribute to the etiology and pathophysiology of cytokine-induced depression (Pathway Figure Optical Character Recognition, )
PMC2745891__F6: GSK3B, MTOR, SHH, SMO, TSC1, TSC2
  Tuberous sclerosis complex suppression in cerebellar development and medulloblastoma: separate regulation of mTOR activity and p27Kip1 localization (Pathway Figure Optical Character Recognition, )
PMC2660752__F6: C2, C3, C5
  Metabolic origin of glyoxylate in M (Pathway Figure Optical Character Recognition, )
PMC3106121__F1: GATA4, RGS2, RGS4, TRPC6
  Phosphodiesterases and Cardiac cGMP: Evolving Roles and Controversies (Pathway Figure Optical Character Recognition, )
PMC3101868__F1: F2, TF, TFPI
  Protein Replacement Therapy and Gene Transfer in Canine Models of Hemophilia A, Hemophilia B, von Willebrand Disease, and Factor VII Deficiency (Pathway Figure Optical Character Recognition, )
PMC3181220__F3: PTEN, RHEB, TSC1, TSC2
  Novel treatment strategies for patients with relapsed classical Hodgkin lymphoma. (Pathway Figure Optical Character Recognition, )
PMC2496917__F1: MTOR, PDK1, PI3, PTEN, RPS6KB1
  Interfering the PI3K/mTOR/p70S6K signaling pathway (Pathway Figure Optical Character Recognition, )
PMC1579207__F1: CDC34, MET, SKP1
  Regulation of the ubiquitin ligase SCFMet30 and its connection to cell cycle control (Pathway Figure Optical Character Recognition, )
PMC3185234__F1: ABCG5, ABCG8, CYP7A1
  Enterohepatic circulation of the bile (Pathway Figure Optical Character Recognition, )
PMC1948012__F10: MTOR, PDK1, PTEN, RHEB, TSC1, TSC2
  Action for AICAR in human leukemia ALL cells (Pathway Figure Optical Character Recognition, )
PMC2806300__F8: SMAD2, SMAD3, SMAD4, ZEB1, ZEB2
  Reversal of EMT induced by TGFB1 (Pathway Figure Optical Character Recognition, )
PMC1682009__F1: MTOR, PDK1, RHEB, TSC1, TSC2
  Activation of the Akt pathway through binding of a ligand to a receptor, tyrosine kinase (Pathway Figure Optical Character Recognition, )
PMC3099592__F2: JAK2, JAK3, STAT6
  Activation of mast cells initiates a cascade of events resulting in Th2 polarization and both positive and negative feedback regulatory loops (Pathway Figure Optical Character Recognition, )
PMC1569532__F1: CD28, CD4, FOXP3, ITCH
  Different types of regulatory T cells (Pathway Figure Optical Character Recognition, )
PMC2674743__F2: AGPAT1, FAS, MTOR
  Altered insulin signaling by lipid intermediates (Pathway Figure Optical Character Recognition, )
PMC2858867__F1: CASP10, CASP8, FADD, FAS
  ALPS - Ten Lessons from an International Workshop on a Genetic Disease of Apoptosis (Pathway Figure Optical Character Recognition, )
PMC2683106__F5: EBF2, MIXL1, MTOR, PDCD4, PITX2, SOX2
  Promoting cell proliferation and repressing differentiation (Pathway Figure Optical Character Recognition, )
PMC2745384__F6: GC, RCAN1, RCAN2, RCAN3
  RCAN1 mediated regulation of cell proliferation and apoptosis: Schematic shows that GC-dependent GR activation and subsequent MAP kinase-dependent phosphorylation enables GR binding to GRE sequences on target genes (Pathway Figure Optical Character Recognition, )
PMC2843167__F7: HDAC2, MTA1, PCNA
  Summary of the findings presented here (Pathway Figure Optical Character Recognition, )
PMC2674698__F1: ARSA, GALC, GM2A, HEXA, HEXB
  Structures and metabolic pathway of gangliosides () (Pathway Figure Optical Character Recognition, )
PMC2864712__F10: HGF, MET, PAK4
  PAK4 regulates adhesion and migration via multiple signalling pathways (Pathway Figure Optical Character Recognition, )
PMC2838843__F3: BAD, MAG, PTEN
  PTEN signaling pathway (Pathway Figure Optical Character Recognition, )
PMC3241604__F7: IRAK1, IRAK4, MYD88, TLR4, TRAF6
  Proposed MAPK pathways and their inhibitors involved in EVT dysfunction during an inflammatory state (Pathway Figure Optical Character Recognition, )
PMC2949087__F5: APP, BDNF, HTT, LRRK2, PINK1, TF
  Mitochondria and neuroplasticity (Pathway Figure Optical Character Recognition, )

Collection: PFOCR Pathway Figure Associations 2023
